Organism: Homo sapiens
Source: miEAA, GO Annotations indirect mature

microRNAs (59):
- hsa-miR-548x-3p
- hsa-miR-4731-5p
- hsa-miR-153-5p
- hsa-miR-548bb-3p
- hsa-miR-124-3p
- hsa-miR-6745
- hsa-miR-4446-5p
- hsa-miR-548aq-3p
- hsa-miR-4659b-3p
- hsa-miR-3165
- hsa-miR-6748-3p
- hsa-miR-3679-3p
- hsa-miR-4438
- hsa-miR-6807-5p
- hsa-miR-4701-3p
- hsa-miR-548j-3p
- hsa-miR-2861
- hsa-miR-548am-3p
- hsa-miR-6792-3p
- hsa-miR-4279
- hsa-miR-6880-5p
- hsa-miR-6736-5p
- hsa-miR-6741-5p
- hsa-let-7a-5p
- hsa-miR-122-5p
- hsa-miR-548ac
- hsa-miR-4659a-3p
- hsa-miR-6756-5p
- hsa-miR-363-5p
- hsa-miR-214-5p
- hsa-miR-580-3p
- hsa-miR-8071
- hsa-miR-1293
- hsa-miR-3195
- hsa-miR-6749-5p
- hsa-miR-1262
- hsa-miR-6735-3p
- hsa-miR-548d-3p
- hsa-miR-7704
- hsa-miR-4766-5p
- hsa-miR-548ae-3p
- hsa-miR-4691-5p
- hsa-miR-504-3p
- hsa-miR-942-5p
- hsa-miR-27b-3p
- hsa-miR-548z
- hsa-miR-6887-3p
- hsa-miR-7155-5p
- hsa-miR-125b-5p
- hsa-miR-7151-3p
- hsa-miR-548h-3p
- hsa-miR-548ah-3p
- hsa-miR-548aj-3p
- hsa-miR-6826-3p
- hsa-miR-1250-3p
- hsa-miR-6766-5p
- hsa-miR-4483
- hsa-miR-6795-3p
- hsa-miR-615-5p

microRNA set: lithocholic acid receptor activity (GO:0038186)
